endometrial cancer
Xenopus laevis, Alliance of Genome Resources disease annotations

A uterine cancer that is located in tissues lining the uterus.

Identifier: DOID:1380
Synonyms: cancer of endometrium; cancer of the endometrium; endometrial Ca; endometrial cancers; endometrium cancer; endometrium cancers
Parent terms: is a endometriosis; is a uterine cancer; is a Endometrial Neoplasms
Child terms with annotated genes: endometrial carcinoma (148); gestational trophoblastic neoplasm (9); endometrial stromal tumor (2)
Evidence codes: IEA electronic annotation

Associated genes (82):
- akt2.L (v-akt murine thymoma viral oncogene homolog 2 L homeolog): implicated via orthology, IEA based on AKT2 (Hsa)
- akt2.S (v-akt murine thymoma viral oncogene homolog 2 S homeolog): implicated via orthology, IEA based on AKT2 (Hsa)
- apc.L (adenomatous polyposis coli L homeolog): implicated via orthology, IEA based on APC (Hsa)
- apc.S (adenomatous polyposis coli S homeolog): implicated via orthology, IEA based on APC (Hsa)
- apex1.L (APEX nuclease (multifunctional DNA repair enzyme) 1 L homeolog): implicated via orthology, IEA based on APEX1 (Hsa)
- apex1.S (APEX nuclease (multifunctional DNA repair enzyme) 1 S homeolog): implicated via orthology, IEA based on APEX1 (Hsa)
- ar.L (androgen receptor L homeolog): implicated via orthology, IEA based on AR (Hsa)
- atm.L (ATM serine/threonine kinase L homeolog): implicated via orthology, IEA based on ATM (Hsa)
- bag1.L (BAG cochaperone 1 L homeolog): marker via orthology, IEA based on BAG1 (Hsa)
- brca2.L (BRCA2, DNA repair associated L homeolog): implicated via orthology, IEA based on BRCA2 (Hsa)
- cd59.L (CD59 molecule (CD59 blood group) L homeolog): marker via orthology, IEA based on CD59 (Hsa)
- cd9.S (CD9 protein S homeolog): marker via orthology, IEA based on CD9 (Hsa)
- cdc25b.L (cell division cycle 25B L homeolog): marker via orthology, IEA based on CDC25B (Hsa)
- cdc25b.S (cell division cycle 25B S homeolog): marker via orthology, IEA based on CDC25B (Hsa)
- cdc25c.L (cell division cycle 25C L homeolog): implicated via orthology, IEA based on CDC25C (Hsa)
- cdc25c.S (cell division cycle 25C S homeolog): implicated via orthology, IEA based on CDC25C (Hsa)
- cdh1.L (cadherin 1, type 1 L homeolog): implicated via orthology, IEA based on CDH1 (Hsa)
- cdh1.S (cadherin 1, type 1 S homeolog): implicated via orthology, IEA based on CDH1 (Hsa)
- comt.2.S (catechol-O-methyltransferase gene 2 S homeolog): implicated via orthology, IEA based on COMT (Hsa)
- comt.L (catechol-O-methyltransferase L homeolog): implicated via orthology, IEA based on COMT (Hsa)
- comt.S (catechol-O-methyltransferase S homeolog): implicated via orthology, IEA based on COMT (Hsa)
- cyp19a1.L (cytochrome P450 family 19 subfamily A member 1 L homeolog): implicated via orthology, IEA based on CYP19A1 (Hsa)
- cyp1a1.L (cytochrome P450 family 1 subfamily A member 1 L homeolog): implicated via orthology, IEA based on CYP1A1 (Hsa)
- cyp1a1.S (cytochrome P450 family 1 subfamily A member 1 S homeolog): implicated via orthology, IEA based on CYP1A1 (Hsa)
- egf.L (epidermal growth factor L homeolog): implicated via orthology, IEA based on EGF (Hsa)
- fgf1.L (fibroblast growth factor 1 L homeolog): marker via orthology, IEA based on FGF1 (Hsa)
- fgf1.S (fibroblast growth factor 1 S homeolog): marker via orthology, IEA based on FGF1 (Hsa)
- fgf2.L (fibroblast growth factor 2 L homeolog): marker via orthology, IEA based on FGF2 (Hsa)
- fgf2.S (fibroblast growth factor 2 S homeolog): marker via orthology, IEA based on FGF2 (Hsa)
- ghrh.L (growth hormone releasing hormone L homeolog): marker via orthology, IEA based on GHRH (Hsa)
- htra2.S (htra serine peptidase 2 S homeolog): marker via orthology, IEA based on HTRA2 (Hsa)
- il10.L (interleukin 10 L homeolog): marker via orthology, IEA based on IL10 (Hsa)
- il10.S (interleukin 10 S homeolog): marker via orthology, IEA based on IL10 (Hsa)
- jak1.L (Janus kinase 1 (a protein tyrosine kinase) L homeolog): implicated via orthology, IEA based on JAK1 (Hsa)
- jak1.S (Janus kinase 1 (a protein tyrosine kinase) S homeolog): implicated via orthology, IEA based on JAK1 (Hsa)
- jup.L (junction plakoglobin L homeolog): marker via orthology, IEA based on JUP (Hsa)
- jup.S (junction plakoglobin S homeolog): marker via orthology, IEA based on JUP (Hsa)
- lta.L (lymphotoxin alpha L homeolog): implicated via orthology, IEA based on LTA (Hsa)
- lta.S (lymphotoxin alpha S homeolog): implicated via orthology, IEA based on LTA (Hsa)
- mcph1.L (microcephalin 1 L homeolog): implicated via orthology, IEA based on MCPH1 (Hsa)
- mcph1.S (microcephalin 1 S homeolog): implicated via orthology, IEA based on MCPH1 (Hsa)
- mlh3.L (mutL homolog 3 L homeolog): implicated via orthology, IEA based on MLH3 (Hsa)
- mmp7.L (matrix metallopeptidase 7 L homeolog): marker via orthology, IEA based on MMP7 (Hsa)
- mmp7.S (matrix metallopeptidase 7 S homeolog): marker via orthology, IEA based on MMP7 (Hsa)
- mre11.L (MRE11 homolog, double strand break repair nuclease L homeolog): implicated via orthology, IEA based on MRE11 (Hsa)
- msh3.L (mutS homolog 3 L homeolog): implicated via orthology, IEA based on MSH3 (Hsa)
- msh6.L (mutS homolog 6 L homeolog): implicated via orthology, IEA based on MSH6 (Hsa)
- notch1.L (notch 1 receptor L homeolog): marker via orthology, IEA based on NOTCH1 (Hsa)
- notch1.S (notch 1 receptor S homeolog): marker via orthology, IEA based on NOTCH1 (Hsa)
- notch4.S (notch 4 S homeolog): marker via orthology, IEA based on NOTCH4 (Hsa)
- pgm1.L (phosphoglucomutase 1 L homeolog): implicated via orthology, IEA based on PGM1 (Hsa)
- pgm1.S (phosphoglucomutase 1 S homeolog): implicated via orthology, IEA based on PGM1 (Hsa)
- pik3cb.L (phosphatidylinositol-4,5-bisphosphate 3-kinase catalytic subunit beta L homeolog): marker via orthology, IEA based on PIK3CB (Hsa)
- pik3cb.S (phosphatidylinositol-4,5-bisphosphate 3-kinase catalytic subunit beta S homeolog): marker via orthology, IEA based on PIK3CB (Hsa)
- pik3r1.L (phosphoinositide-3-kinase regulatory subunit 1 L homeolog): implicated via orthology, IEA based on PIK3R1 (Hsa)
- pik3r1.S (phosphoinositide-3-kinase regulatory subunit 1 S homeolog): implicated via orthology, IEA based on PIK3R1 (Hsa)
- pole.L (polymerase (DNA directed), epsilon, catalytic subunit L homeolog): implicated via orthology, IEA based on POLE (Hsa)
- rad21.L (RAD21 cohesin complex component L homeolog): implicated via orthology, IEA based on RAD21 (Hsa)
- rad21.S (RAD21 cohesin complex component S homeolog): implicated via orthology, IEA based on RAD21 (Hsa)
- rnf43.L (ring finger protein 43 L homeolog): implicated via orthology, IEA based on RNF43 (Hsa)
- rnf43.S (ring finger protein 43 S homeolog): implicated via orthology, IEA based on RNF43 (Hsa)
- runx1.L (RUNX family transcription factor 1 L homeolog): marker via orthology, IEA based on RUNX1 (Hsa)
- runx1.S (RUNX family transcription factor 1 S homeolog): marker via orthology, IEA based on RUNX1 (Hsa)
- smad2.L (SMAD family member 2 L homeolog): marker via orthology, IEA based on SMAD2 (Hsa)
- smad2.S (SMAD family member 2 S homeolog): marker via orthology, IEA based on SMAD2 (Hsa)
- smad3.L (SMAD family member 3 L homeolog): marker via orthology, IEA based on SMAD3 (Hsa)
- smad3.S (SMAD family member 3 S homeolog): marker via orthology, IEA based on SMAD3 (Hsa)
- smad7.L (SMAD family member 7 L homeolog): marker via orthology, IEA based on SMAD7 (Hsa)
- smad7.S (SMAD family member 7 S homeolog): marker via orthology, IEA based on SMAD7 (Hsa)
- socs2.L (suppressor of cytokine signaling 2 L homeolog): implicated via orthology, IEA based on SOCS2 (Hsa)
- socs2.S (suppressor of cytokine signaling 2 S homeolog): implicated via orthology, IEA based on SOCS2 (Hsa)
- spag9.L (sperm associated antigen 9 L homeolog): marker via orthology, IEA based on SPAG9 (Hsa)
- spag9.S (sperm associated antigen 9 S homeolog): marker via orthology, IEA based on SPAG9 (Hsa)
- stk11.L (serine/threonine kinase 11 L homeolog): marker via orthology, IEA based on STK11 (Hsa)
- stk11.S (serine/threonine kinase 11 S homeolog): marker via orthology, IEA based on STK11 (Hsa)
- sult1a1.S (sulfotransferase family 1A member 1 S homeolog): implicated via orthology, IEA based on SULT1A1 (Hsa)
- sult1e1.L (sulfotransferase family 1E member 1 L homeolog): implicated via orthology, IEA based on SULT1E1 (Hsa)
- tnfrsf1a.L (TNF receptor superfamily member 1A L homeolog): marker via orthology, IEA based on TNFRSF1A (Hsa)
- tnfrsf1a.S (TNF receptor superfamily member 1A S homeolog): marker via orthology, IEA based on TNFRSF1A (Hsa)
- tymp.L (thymidine phosphorylase L homeolog): marker via orthology, IEA based on TYMP (Hsa)
- wt1.L (WT1 transcription factor L homeolog): marker via orthology, IEA based on WT1 (Hsa)
- wt1.S (WT1 transcription factor S homeolog): marker via orthology, IEA based on WT1 (Hsa)

Further genes annotated to more specific terms (149):
runx3.L, tes.L, mmp9.2.L, ncor2.L, axin2l.S, rassf1.S, sparc.S, krasl.L, wnt2.L, kiss1.S, smad10.S, pten.S, arid1a.L, bmp4.S, aurka.L, pdcd10.S, mmp9.S, wnt5a.S, nos3.L, braf.L, krasl.S, erbb3.S, inhba.L, areg.S, pdcd10.L,
st14.S, atp7b.L, ebag9.L, erbb4.S, arid1a.S, erbb4.L, angpt1.L, mei1.L, tp53.S, pten.L, fgfr2.L, foxo3.S, runx3.S, dnmt1.S, ncoa1.S, ctnnb1.S, lnpep.S, ptgs1.S, atp7b.S, jun.L, wnt4.S, areg.L, wif1.S, bsg.L, cdk2.L,
ccnb1.S, eftud2.S, tgfbr3.L, inha.L, pdgfrb.S, grb2.S, ccnb1.2.L, msh2.L, ncoa1.L, ptges.L, grb2.L, lnpep.L, hras.L, mmp8.L, erbb3.L, esr1.L, tp53.L, jun.S, bsg.S, pdgfra.S, ptges.S, fgfr2.S, birc5l.L, axin2l.L, fgf7.L,
ccnb1.L, nkx2-1.L, ccnb1.2.S, ebag9.S, sparc.L, ptk2.S, mmp8.S, smad4.S, inhba.S, cd82.L, cdh13.S, cga.L, ccne1.L, bet1l.S, cga.S, foxo3.L, prkca.L, mmp2.S, rassf1.L, erap1.L, birc5.S, tsg101.S, timp2.S, aurkb.L, smad4.L,
hdac3.S, inha.S, dnmt1.L, erap1.S, bmp4.L, cd82.S, erbb2.L, pdgfra.L, birc5l.S, kdr.S, ncor2.S, wif1.L, mlh1.S, ptk2.L, aurkb.S, braf.S, mmp9.2.S, tgfbr3.S, gsk3b.L, erbb2.S, gsk3b.S, fgf7.S, tsg101.L, ctnnb1.L, prkca.S,
wnt2.S, mapk1.S, cdk2.S, tes.S, chek2.L, wnt4.L, daxx.L, kit.L, smad10.L, eftud2.L, ccne1.S, angpt1.S, st14.L, kit.S, timp2.L, kdr.L, esr1.S, birc5.L, wnt5a.L, aurka.S, egfr.S, mapk1.L, egfr.L, cdh13.L
